# lymphatic malformation 4

Organism: Homo sapiens
Source: GenCC gene-disease validity submissions

Genes (1):
- VEGFC (vascular endothelial growth factor C): strong (autosomal dominant, Ambry Genetics); strong (autosomal dominant, Labcorp Genetics (formerly Invitae)) PMID:14634646 PMID:23410910; strong (autosomal dominant, PanelApp Australia) PMID:23410910 PMID:24744435

Identifier: MONDO:0014393
